Teratocarcinoma
Homo sapiens, Enrichr library DisGeNET

Set type: genes associated with a disease
Resource: https://www.disgenet.org

Genes (105):
- APOE (apolipoprotein E)
- H19 (H19 imprinted maternally expressed transcript)
- KDM5A (lysine demethylase 5A)
- REXO1 (RNA exonuclease 1 homolog)
- DNMT3B (DNA methyltransferase 3 beta)
- CDKN1A (cyclin dependent kinase inhibitor 1A)
- KDM5B (lysine demethylase 5B)
- MMP9 (matrix metallopeptidase 9)
- SLC7A4 (solute carrier family 7 member 4)
- TRRAP (transformation/transcription domain associated protein)
- FGFR2 (fibroblast growth factor receptor 2)
- ROR1 (ROR family WNT receptor 1)
- HOXA1 (homeobox A1)
- HLA-E (major histocompatibility complex, class I, E)
- PPP4C (protein phosphatase 4 catalytic subunit)
- FLT4 (fms related receptor tyrosine kinase 4)
- EGF (epidermal growth factor)
- WNT8A (Wnt family member 8A)
- CLEC10A (C-type lectin domain containing 10A)
- ADAR (adenosine deaminase RNA specific)
- PBX2 (PBX homeobox 2)
- HRAS (HRas proto-oncogene, GTPase)
- B2M (beta-2-microglobulin)
- POU5F1 (POU class 5 homeobox 1)
- OSTM1 (osteoclastogenesis associated transmembrane protein 1)
- PARP1 (poly(ADP-ribose) polymerase 1)
- RABEPK (Rab9 effector protein with kelch motifs)
- WNT2B (Wnt family member 2B)
- RAB40B (RAB40B, member RAS oncogene family)
- ACHE (acetylcholinesterase (Yt blood group))
- APRT (adenine phosphoribosyltransferase)
- IL9 (interleukin 9)
- A4GALT (alpha 1,4-galactosyltransferase (P1PK blood group))
- TBX5 (T-box transcription factor 5)
- HSP90B1 (heat shock protein 90 beta family member 1)
- FGF7 (fibroblast growth factor 7)
- KRAS (KRas proto-oncogene, GTPase)
- DRD2 (dopamine receptor D2)
- PSMD7 (proteasome 26S subunit, non-ATPase 7)
- PTGS2 (prostaglandin-endoperoxide synthase 2)
- PKNOX1 (PBX/knotted 1 homeobox 1)
- PLSCR4 (phospholipid scramblase 4)
- PTHLH (parathyroid hormone like hormone)
- CAT (catalase)
- ARMH1 (armadillo like helical domain containing 1)
- FLT1 (fms related receptor tyrosine kinase 1)
- TP53 (tumor protein p53)
- WNT10A (Wnt family member 10A)
- MEFV (MEFV innate immunity regulator, pyrin)
- RARA (retinoic acid receptor alpha)
- SPTLC2 (serine palmitoyltransferase long chain base subunit 2)
- CREG1 (cellular repressor of E1A stimulated genes 1)
- FGF4 (fibroblast growth factor 4)
- GRIK1 (glutamate ionotropic receptor kainate type subunit 1)
- MAPK1 (mitogen-activated protein kinase 1)
- ELAVL2 (ELAV like RNA binding protein 2)
- CRIPTO3 (cripto, EGF-CFC family member 3)
- AFP (alpha fetoprotein)
- LCN1 (lipocalin 1)
- HDAC2 (histone deacetylase 2)
- INTS2 (integrator complex subunit 2)
- LMO2 (LIM domain only 2)
- GDF3 (growth differentiation factor 3)
- HBB (hemoglobin subunit beta)
- NPEPPS (aminopeptidase puromycin sensitive)
- CD59 (CD59 molecule (CD59 blood group))
- TGFA (transforming growth factor alpha)
- NANOG (Nanog homeobox)
- TIPARP (TCDD inducible poly(ADP-ribose) polymerase)
- TP63 (tumor protein p63)
- PLA2G2A (phospholipase A2 group IIA)
- FUT4 (fucosyltransferase 4)
- OC90 (otoconin 90)
- ERVW-4 (endogenous retrovirus group W member 4)
- CCK (cholecystokinin)
- ZFP42 (ZFP42 zinc finger protein)
- FZD1 (frizzled class receptor 1)
- CRIPTO (cripto, EGF-CFC family member)
- ARHGEF2 (Rho/Rac guanine nucleotide exchange factor 2)
- ADM (adrenomedullin)
- APC2 (APC regulator of Wnt signaling pathway 2)
- EPHB2 (EPH receptor B2)
- PSEN1 (presenilin 1)
- FGF8 (fibroblast growth factor 8)
- RPSA (ribosomal protein SA)
- EBNA1BP2 (EBNA1 binding protein 2)
- HLA-A (major histocompatibility complex, class I, A)
- FZD5 (frizzled class receptor 5)
- DNASE1 (deoxyribonuclease 1)
- APP (amyloid beta precursor protein)
- RCD1 (retinal cone dystrophy 1)
- REST (RE1 silencing transcription factor)
- LMNA (lamin A/C)
- LANCL1 (LanC like glutathione S-transferase 1)
- PDGFRA (platelet derived growth factor receptor alpha)
- RARG (retinoic acid receptor gamma)
- CALCA (calcitonin related polypeptide alpha)
- ELF4 (E74 like ETS transcription factor 4)
- GRIK2 (glutamate ionotropic receptor kainate type subunit 2)
- FGF3 (fibroblast growth factor 3)
- RTN4R (reticulon 4 receptor)
- NCAM1 (neural cell adhesion molecule 1)
- H2AX (H2A.X variant histone)
- NRAS (NRAS proto-oncogene, GTPase)
- HHLA1 (HHLA1 neighbor of OC90)
